Gene list: Betacoronavirus England 1 NS3B protein (gene: ns3b)
Species: Homo sapiens
Database: Enrichr library Virus-Host PPI P-HIPSTer 2020
Set type: human proteins that interact, or are predicted to interact, with a virus or viral protein
Resource: http://phipster.org/

Genes (67):
- WASF1 (WASP family member 1)
- EGFR (epidermal growth factor receptor)
- MEX3C (mex-3 RNA binding family member C)
- ELAVL1 (ELAV like RNA binding protein 1)
- APP (amyloid beta precursor protein)
- STAT3 (signal transducer and activator of transcription 3)
- VARS1 (valyl-tRNA synthetase 1)
- TARS1 (threonyl-tRNA synthetase 1)
- YWHAE (tyrosine 3-monooxygenase/tryptophan 5-monooxygenase activation protein epsilon)
- SRPK2 (SRSF protein kinase 2)
- CSNK2A1 (casein kinase 2 alpha 1)
- HSPA4 (heat shock protein family A (Hsp70) member 4)
- NFATC4 (nuclear factor of activated T cells 4)
- B2M (beta-2-microglobulin)
- VCAM1 (vascular cell adhesion molecule 1)
- HSPA8 (heat shock protein family A (Hsp70) member 8)
- BAG3 (BAG cochaperone 3)
- YWHAQ (tyrosine 3-monooxygenase/tryptophan 5-monooxygenase activation protein theta)
- ENAH (ENAH actin regulator)
- RECK (reversion inducing cysteine rich protein with kazal motifs)
- ARHGEF4 (Rho guanine nucleotide exchange factor 4)
- HSP90AB1 (heat shock protein 90 alpha family class B member 1)
- UBD (ubiquitin like modifier D)
- DIDO1 (death inducer-obliterator 1)
- ADAR (adenosine deaminase RNA specific)
- DICER1 (dicer 1, ribonuclease III)
- GRB2 (growth factor receptor bound protein 2)
- PDE4D (phosphodiesterase 4D)
- CD8A (CD8 subunit alpha)
- SQSTM1 (sequestosome 1)
- PFAS (phosphoribosylformylglycinamidine synthase)
- RBM15 (RNA binding motif protein 15)
- STAU1 (staufen double-stranded RNA binding protein 1)
- FN1 (fibronectin 1)
- ARRB2 (arrestin beta 2)
- UBC (ubiquitin C)
- YY1 (YY1 transcription factor)
- DAAM1 (dishevelled associated activator of morphogenesis 1)
- BRCA1 (BRCA1 DNA repair associated)
- RAD23B (RAD23 nucleotide excision repair protein B)
- EP300 (EP300 lysine acetyltransferase)
- PALLD (palladin, cytoskeletal associated protein)
- ARHGEF11 (Rho guanine nucleotide exchange factor 11)
- VCP (valosin containing protein)
- TP53 (tumor protein p53)
- FASLG (Fas ligand)
- PRKRA (protein activator of interferon induced protein kinase EIF2AK2)
- ENO1 (enolase 1)
- YLPM1 (YLP motif containing 1)
- EZR (ezrin)
- SP1 (Sp1 transcription factor)
- FBXO11 (F-box protein 11)
- DIAPH1 (diaphanous related formin 1)
- ILF3 (interleukin enhancer binding factor 3)
- NKRF (NFKB repressing factor)
- STAT1 (signal transducer and activator of transcription 1)
- SRC (SRC proto-oncogene, non-receptor tyrosine kinase)
- MSN (moesin)
- DHX9 (DExH-box helicase 9)
- HSPA5 (heat shock protein family A (Hsp70) member 5)
- FMNL1 (formin like 1)
- ITGA4 (integrin subunit alpha 4)
- EVL (Enah/Vasp-like)
- CDK2 (cyclin dependent kinase 2)
- TRIM28 (tripartite motif containing 28)
- YWHAZ (tyrosine 3-monooxygenase/tryptophan 5-monooxygenase activation protein zeta)
- SUMO2 (small ubiquitin like modifier 2)
